Organism: Bos taurus
Source: Gene Ontology annotations
Aspect: biological process
Evidence codes: IEA electronic annotation

Genes annotated directly (1):
- EP300 (E1A binding protein p300): involved in, IEA

GO term: negative regulation of protein oligomerization
Any process that stops, prevents, or reduces the frequency, rate or extent of protein oligomerization.
Identifier: GO:0032460
Synonyms: down regulation of protein oligomerization; down-regulation of protein oligomerization; downregulation of protein oligomerization
Parent terms: is a negative regulation of protein-containing complex assembly; is a regulation of protein oligomerization
Regulates: negatively regulates protein complex oligomerization
